REST (RE1 silencing transcription factor)
Homo sapiens, ChEA3 tissue library, circulatory

Content: genes co-expressed with the factor in samples of this tissue

Co-expressed genes (300):
MORC3, SBNO1, RBM27, USP25, ZNF770, BNIP2, CUL5, ZNF518B, ERCC4, ZNF451, RC3H2, PRR14L, ZNF426, MDM2, ZNF28, CACUL1, CPSF2, PAPOLG, KDM5A, PRKD3, ZFX, MTMR9, LIN7C, ATF2, ZNF644,
AFG2A, ZNF24, MIB1, SRFBP1, ZDHHC21, MGA, RIF1, LTN1, ERCC6L2, CEP295, DDX6, BBX, SMAD5, PDS5A, UBA6, SMARCAD1, CHD1, DPP8, RAP2A, XRN1, PALS2, PTPN4, TOGARAM1, ATE1, ZZZ3,
SIKE1, MTMR6, ERBIN, FOXN2, PEX13, WASHC4, PPP4R2, ZNF286A, ZBTB11, SUDS3, SP4, ARFGEF1, RLIM, ZNF654, PHACTR2, UBR1, PPP1R12A, INTS2, CTDSPL2, FBXO28, SKIL, ZBED6, MAN1A2, DIS3, CCNT1,
BAG5, TASOR, MED13, PPP6R3, PGGT1B, SMAD4, PCM1, SOCS4, TOR1AIP2, ZBTB33, APC, ZNF148, GCFC2, BDP1, TRIP11, THUMPD1, ZYG11B, RC3H1, RUFY2, ANKRD26, ZNF234, PKN2, ZNF813, ANGEL2, CLPX,
ZNF765, PPP4R3B, PBRM1, CREB1, GAPVD1, TULP4, XIAP, APPBP2, ZNF252P, MOB1A, MATR3, IRGQ, SP3, FRYL, KRR1, ZNF557, PDS5B, METTL15, N4BP2, APPL1, LCOR, ZDBF2, FAM199X, GPALPP1, ARPP19,
CSNK1A1, NAA30, SLF2, CDK13, MIER3, ATL3, PLEKHA8, ZFP62, MPHOSPH9, FNDC3B, ZNF639, XPO4, AFTPH, WAPL, STXBP4, ARL5A, EXOC8, RHOT1, RANBP2, POLK, ZNF555, CNTLN, ATL2, PHF20L1, UBE4A,
DCUN1D1, RSPRY1, TPP2, ATRX, ATAD2B, ZNF124, PIBF1, HSPA4L, SCYL2, ZNF570, KATNAL1, EEA1, FAM204A, CHM, HAPSTR1, ZNF606, DNAJB14, ZMYM4, KLF12, ZNF33B, DCAF16, SPAST, STRN3, ATP6V0A2, ZBTB1,
ABRAXAS1, NAPG, VMA21, ITSN2, SYNJ2BP, ZNF486, TMOD3, CTD-2245F17.3, ZNF254, DENND4A, ZBTB10, UBR2, RO60, CSNK1G3, SEPSECS, ZNF583, WDFY3, CDC40, CHML, UBE3A, KPNA4, TRIM33, TTC21B, HECTD1, CEP97,
SENP6, LIN54, TRAPPC8, OTUD7B, BCAT1, SPOPL, VCPIP1, INTS8, CEP57L1, CMTR2, ZFP30, GNB4, CENPC, LCORL, ARL5B, CCDC50, ATP7A, WDR89, MAPK8, TAOK1, UTRN, MCPH1, DYRK1A, BROX, SOCS6,
ZNF626, SLC4A7, RAPGEF2, THAP5, VTI1A, USP3, PMS1, SNTB2, MED17, AQR, SLK, ACAP2, LRIG2, LIG4, NPAT, MAP3K1, KIF27, ARIH1, ZFYVE16, EXOC5, GIGYF2, PHF14, ANKRD36, GABPA, ZC3H11A,
GDAP2, ATP11C, DENND6A, RAPGEF6, ZDHHC2, NIN, KIF5B, DENND4C, ZMYM1, FAM76B, ZNF490, UEVLD, CFAP54, ZNF614, PHF6, ZBTB34, CD2AP, WRN, DCP2, TMF1, CDC5L, MACF1, GTF2A1, ZNF200, TMEM184C,
ZNF611, CEP290, RAB33B, WNK3, HELZ, RBM41, RSF1, ZNF70, ZSCAN29, ROCK2, CSNK1G1, DPRXP1, NPHP3, FBXW7, RAB8B, YOD1, HACE1, ZNF678, CEP350, CAMSAP2, THOC2, FYTTD1, BIRC6, PIK3C3, ORC2
